Organism: Homo sapiens
Source: Harmonizome dataset Pathway Commons Protein-Protein Interactions
Set type: interacting protein
Association: protein-protein associations from low-throughput or high-throughput protein-protein interaction data
Measurement: association by data aggregation

Genes (5):
EZR, FOSL1, RAB40B, XRCC2, ZNF677

Gene set: WFDC1
WAP four-disulfide core domain 1. This gene encodes a member of the WAP-type four disulfide core domain family. The WAP-type four-disulfide core domain contains eight cysteines forming four disulfide bonds at the core of the protein, and functions as a protease inhibitor in many family members. This gene is mapped to chromosome 16q24, an area of frequent loss of heterozygosity in cancers, including prostate, breast and hepatocellular cancers and Wilms' tumor. This gene is downregulated in many cancer types and may be involved in the inhibition of cell proliferation. The encoded protein may also play a role in the susceptibility of certain CD4 memory T cells to human immunodeficiency virus infection. Alternative splicing results in multiple transcript variants. [provided by RefSeq, Sep 2013] (NCBI Entrez Gene Database, 58189)
Link: http://www.ncbi.nlm.nih.gov/gene/58189
